# regulation of morphogenesis of a branching structure

Organism: Danio rerio
Source: Gene Ontology annotations
Aspect: biological process
Evidence codes: ISS sequence or structural similarity

Any process that modulates the rate, frequency, or extent of branching morphogenesis, the process in which the anatomical structures of branches are generated and organized.

Genes annotated directly (1):
- gdnfa (glial cell derived neurotrophic factor a): involved in, ISS

Further genes annotated to more specific terms (1):
- lhx1a (LIM homeobox 1a)

Identifier: GO:0060688
Parent terms: is a regulation of anatomical structure morphogenesis; is a regulation of multicellular organismal process
Regulates: regulates morphogenesis of a branching structure
Child terms with annotated genes: regulation of branching involved in ureteric bud morphogenesis (2)
